Organism: Homo sapiens
Source: DSigDB
Evidence: ChEMBL activity

Targets (4):
- L3MBTL1 (L3MBTL histone methyl-lysine binding protein 1): Potency 28183.8 nM
- MAPT (microtubule associated protein tau): Potency 25118.9 nM
- BAZ2B (bromodomain adjacent to zinc finger domain 2B): Potency 44668.4 nM
- SMN1; SMN2: Potency 15848.9 nM

Compound: CHEMBL199925
